FGFR2 (fibroblast growth factor receptor 2)
Homo sapiens, PTMsigDB

Category: kinase substrate sites curated by PhosphoSitePlus

Substrates and sites (6):
- CTNNB1 (catenin beta 1): Y142
- FGFR2 (fibroblast growth factor receptor 2): Y769
- GLO1 (glyoxalase I): Y136
- GRB2 (growth factor receptor bound protein 2): Y160
- PTEN (phosphatase and tensin homolog): Y240
- TFRC (transferrin receptor): Y20
